ZFP42 (ZFP42 zinc finger protein)
Homo sapiens, ChEA3 tissue library, lymphatic

Content: genes co-expressed with the factor in samples of this tissue

Co-expressed genes (300):
RP11-2I17.1, CYP27C1, AC010287.1, ZBTB8B, FAM227A, SLC36A2, LRTOMT, MGAT4C, RP11-307A17.2, GUSBP3, CIMIP5, SLC35E3, RP11-74M13.4, CFAP221, TRIM72, VPS53, ZNF26, HYPK, OLA1P3, CTD-2521M24.4, LLNLF-187D8.1, C2CD3, TRIM73, TMEM145, SLC28A2,
HNRNPA1P54, KRTAP9-6, RP11-44D5.1, PROSER3, GALR1, TAS2R4, RP11-44F14.1, ETFBKMT, CDH7, PDE6A, RP11-503N18.5, CYP4F8, AC016712.1, CTD-3105H18.14, TSPAN10, RP1-34L19.1, RP11-1016B18.1, MRPS17P1, NPAP1P3, POU5F1B, NOS1, SPATA31G1, METTL21A, PRORY, SAG,
AMER2, TVP23C, ZNF506, SLC15A1, AP006285.1, AP006285.2, TMEM78, GDPGP1, METTL2B, ZNF713, COA1, MOBP, PPP5D1P, PPIAL4G, E2F3P2, RP11-730A19.5, MAST1, ZNF70, TYW5, FRRS1L, RP11-586D19.1, ZNF431, ZNF814, MS4A10, LSMEM2,
ZNF382, CFAP74, OR13I1P, CACNG8, PPIL6, PSMD10P2, TSSC2, CCNB3P1, RP11-77H9.1, RIMS2, RP1-296G17.3, RAD51B, PCDHGB6, YWHAQP5, HERC2P8, ADAMTSL3, LRRC37A5P, SACK1F, RP11-203I2.2, MARVELD3, C3orf62, CFAP97D1, RP11-354K4.1, ZNF273, LRRC57,
FAM228B, BEND2, MAEL, ZNF791, C15orf40, HERC2P5, RP11-804M7.1, AC008686.1, CCDC158, RP11-12J10.3, MEIOC, RP11-455G16.1, XPNPEP3, AC009967.3, CFAP107, RPS2P45, WDR97, ICA1L, AC019109.1, RP11-44M6.3, SLC25A21, ZNF426, RP11-382D8.5, EIF3EP2, RP11-624J6.2,
GABPB2, ZNF667, RPS20P22, PRR27, SLC19A4P, LPO, STPG1, AL353898.1, PUS10, PCDHA10, ZNF556, TERF1, CTD-2206N4.4, IZUMO1, AL354828.1, POLR2J2, SPMIP5, RHBG, GRM6, KCNA7, DDX50P1, CA6, PTK6, STAC2, KCNK12,
OR7E94P, MYT1L, VWA5B1, RPS6P20, CRX, CYP20A1, GTF2IP11, RP11-566K19.12, RP11-583F2.1, HUS1, RP11-346I3.2, METTL22, RP11-570L14.1, ZNF587, BNIP3P37, XXBAC-BCX105G6.12, MKRN9P, ZBTB8A, SPATA31A7, IAPP, RAD51D, PRR19, RSPH3, AC073065.3, AL590235.1,
LCTL, ODCP, LRRC10, CIBAR1P2, MYH7B, LINC03042, TTC34, ZNF793, ATP1B4, AL365202.1, TRMT10B, CCDC30, ZNF766, CEP126, LA16C-431H6.6, RP11-473P24.2, RP11-492D6.3, IGHVII-30-43, CEACAM22P, UQCRHL, RBM22P2, RP11-617J18.1, RP11-347C12.3, CHST6, RP5-1000K24.2,
KIAA1328, NANOG, TUT4, MAS1, ST8SIA5, DISP2, OPHN1, RPL29P25, ATAD3C, AL354828.2, MOG, RP11-229P13.2, C12orf76, ZDHHC24, GLB1L3, PGBD4, RP11-231P20.2, LRRD1, PCDHA4, ELOCP31, SPACA6, RHD, P2RX5-TAX1BP3, DIRAS2, AC110926.4,
CATSPERG, ZYG11A, TERB1, ASH1L, TBC1D8B, RP11-209M4.1, TMEM130, RP11-531F16.3, FOXL2NB, DPYSL5, HAP1, RDH13, NDE1P2, PDE4C, ZBTB25, ASTN2, CSPG4P12, LRRC37A7P, CNNM2, FFAR4, TNRC6B, AC005281.1, GOSR1, OR51E2, RBFOX3,
ANKLE2, RIC3, TLCD3B, PLA2G4D, MGC2752, FAAP24, TMPRSS11BNL, TMC2, NRBF2P5, IRAK1BP1, RP13-93L13.2, NT5DC3, BTBD18, PGM5P2, LDHBP1, STKLD1, EXOSC6, AC004980.9, LYRM7, IZUMO2, SHISA9, STAG3L2, MPV17L, ATXN2, BCAS4,
RP11-809N15.3, BORCS8, HINFP, EFCAB5, MPIG6B, ORC4, C2orf81, ZNF283, TMEM52B, CIROZ, CFAP54, SLC16A7, SLC60A2, ZNF549, ASB11, AC012454.4, GSDMA, CTD-2547L16.3, RSKR, CTD-2542C24.2, HTR3B, CDHR4, ZNF169, ZNF568, CCDC174
